# UGAGAGC

Organism: Mus musculus
Source: miEAA, miRBase Seed family mature

microRNAs (1):
- mmu-miR-6944-5p
